Transcription factor: SMC2 (structural maintenance of chromosomes 2)
Species: Homo sapiens
Database: TransmiR v3, ChIP-seq

Level 1: binding at a predicted promoter (6):
hsa-mir-3648-1 hsa-mir-10401 hsa-mir-3648-2 hsa-mir-6724-1 hsa-mir-12136 hsa-mir-10396a
